PFOCR Pathway Figure Associations 2024
Organism: Homo sapiens
Source: Harmonizome
Sets of genes/proteins extracted from pathway figures in research publications using optical character recognition, updated for 2024

## PMC3154472__F1
Identification and Phylogenetic Analysis of Heme Synthesis Genes in Trypanosomatids and Their Bacterial Endosymbionts (Pathway Figure Optical Character Recognition, )
Genes: ALAD, CPOX, FECH, PPOX, UROD, UROS

## PMC2813054__F1
Changes in Akt signaling with differentiation of CD8+ T cells and co-inhibitory receptor killer-cell lectin like receptor G1 (KLRG1)-blocked highly differentiated CD8+ T cells (Pathway Figure Optical Character Recognition, )
Genes: CD28, KLRG1, PDK1

## PMC2821977__F1
All steroids derive from cholesterol, which can be synthesized within the brain for de novo neurosteroidogenesis () (Pathway Figure Optical Character Recognition, )
Genes: CYP11A1, STAR, TSPO

## PMC2735864__F1
Genetic Variation in TNF and the NFKB Canonical Pathway and Risk of Non-Hodgkin Lymphoma (Pathway Figure Optical Character Recognition, )
Genes: RIPK1, TRADD, TRAF2, TRAF5

## PMC2903791__F11
Cell signaling model for the regulation of glucose metabolism in hepatocytes by taurocholate (Pathway Figure Optical Character Recognition, )
Genes: EGFR, IRS1, PDK1, SRC

## PMC3109860__F4
CHK1 Inhibitors in Combination Chemotherapy (Pathway Figure Optical Character Recognition, )
Genes: ATM, ATR, BAX, PARP1, SRC

## PMC3174390__F4
Inhibitory role of Smad7 in renal fibrosis and inflammation (Pathway Figure Optical Character Recognition, )
Genes: IL1B, SMAD2, SMAD3, SMAD4, SMAD7

## PMC2724778__F3
Hypothesis-driven two-factor common pathway model path diagram of the metabolic syndrome (Pathway Figure Optical Character Recognition, )
Genes: C2, DBP, TG

## PMC2864762__F13
CFTR Depletion Results in Changes in Fatty Acid Composition and Promotes Lipogenesis in Intestinal Caco 2/15 Cells (Pathway Figure Optical Character Recognition, )
Genes: APOB, RXRA, TG

## PMC2891338__F1
Endotoxin binding: Schematic overview of the LPS, LBP, CD14 and TLR-4 signal transduction pathway (Pathway Figure Optical Character Recognition, )
Genes: IL6, LBP, MYD88, TLR4, TRAF6

## PMC3099033__F9
Early activation of mTORC1 signalling in response to mechanical overload is independent of phosphoinositide 3-kinase/Akt signalling (Pathway Figure Optical Character Recognition, )
Genes: RHEB, RPS6, TSC1, TSC2

## PMC3175556__F7
Schematic diagrams of the signal transduction in TCDD-induced MUC5AC gene expression and the conventional AhR pathway in the activation of CYP1A1 expression (Pathway Figure Optical Character Recognition, )
Genes: AHR, ARNT, EGFR, SP1

## PMC3171509__F1
This figure illustrates the core TSC-mTor pathway, as discussed in the text (Pathway Figure Optical Character Recognition, )
Genes: MTOR, PTEN, TSC1, TSC2

## PMC3101847__F1
Pathways that regulate aging (Pathway Figure Optical Character Recognition, )
Genes: RHEB, TSC1, TSC2

## PMC3039927__F1
Organellar Ca2+ buffering and intracellular Ca2+ dynamics (Pathway Figure Optical Character Recognition, )
Genes: CA4, HRC, ORAI1, STIM1

## PMC275444__F7
Beta-casein-derived peptides, produced by bacteria, stimulate cancer cell invasion and motility (Pathway Figure Optical Character Recognition, )
Genes: C3, CDC42, PAK1, RAC1, RHOA

## PMC3006290__F1
Proposed signaling scheme for ischemic preconditioning (Pathway Figure Optical Character Recognition, )
Genes: AR, GC, GSK3B

## PMC2746247__F1
Pathway Engineered Enzymatic de novo Purine Nucleotide Synthesis (Pathway Figure Optical Character Recognition, )
Genes: NDP, PURB

## PMC2978721__F8
Functional Interaction between Acyl-CoA Synthetase 4, Lipooxygenases and Cyclooxygenase-2 in the Aggressive Phenotype of Breast Cancer Cells (Pathway Figure Optical Character Recognition, )
Genes: ACOT2, ACSL4, ACY1, DBI, TSPO

## PMC2843459__F11
Schematic diagram illustrating the proposed signaling pathway involved in LTA-induced cPLA2/COX-2-dependent airway inflammation (Pathway Figure Optical Character Recognition, )
Genes: LTA, MYD88, RAC1, TLR2

## PMC2760938__F13
Regulation of Lysophosphatidic Acid-induced Epidermal Growth Factor Receptor Transactivation and Interleukin-8 Secretion in Human Bronchial Epithelial Cells by Protein Kinase CD, Lyn Kinase, and Matrix Metalloproteinases (Pathway Figure Optical Character Recognition, )
Genes: EGFR, HBEGF, LPA, LYN

## PMC3152494__F7
The crosstalk between the NOTCH and AKT pathways at the molecular and cellular levels (Pathway Figure Optical Character Recognition, )
Genes: MPL, PTEN, TPO

## PMC2763507__F1
Bipolar disorder: involvement of signaling cascades and AMPA receptor trafficking at synapses (Pathway Figure Optical Character Recognition, )
Genes: BAD, BDNF, CTNNB1, JUND, MARCKS

## PMC2715236__F6
Model for the role of FANCM in the DNA damage response (Pathway Figure Optical Character Recognition, )
Genes: FAAP24, FANCD2, FANCM

## PMC3185699__F1
Proposed signaling pathway to the actin cytoskeleton during HIV-1 entry in T lymphocytes (Pathway Figure Optical Character Recognition, )
Genes: CD4, CXCR4, HDAC6, ITK, RHOA, TIAM1

## PMC3170890__F1
IL-10 signal transduction and hypothesized treatment by dual gene therapy (Pathway Figure Optical Character Recognition, )
Genes: PDK1, SET, STAT3

## PMC2718491__F3
Multiple regulatory pathways for N-WASP and WAVE2 activation (Pathway Figure Optical Character Recognition, )
Genes: ABI1, ABI2, ABI3, CDC42, SHD, SRA1

## PMC2729687__F2
Immunological synapse or the interface between an antigen presenting cell and a T-cell (Pathway Figure Optical Character Recognition, )
Genes: APC, CD28, CTLA4, FOXP3, PTPN22

## PMC2891968__F5
Cellular pathways leading to upregulation of COX-2 in neutrophils (Pathway Figure Optical Character Recognition, )
Genes: CD14, FPR1, LBP, TLR4

## PMC2835492__F4
Regulation of MUC4 expression (Pathway Figure Optical Character Recognition, )
Genes: IFNG, MUC4, SKI

